Organism: Mus musculus
Source: Gene Ontology annotations
Aspect: biological process
Evidence codes: IDA direct assay; IEA electronic annotation; ISO sequence orthology; ISS sequence or structural similarity

Genes annotated directly (3):
- Pparg (peroxisome proliferator activated receptor gamma): acts upstream of or within, ISO
- Hcar2 (hydroxycarboxylic acid receptor 2): involved in, ISS; ISO; IEA
- C1qtnf3 (C1q and tumor necrosis factor related protein 3): involved in, IDA (has output Adipoq) PMID:17299102; IEA; ISO

GO term: positive regulation of adiponectin secretion
Any process that activates or increases the frequency, rate or extent of the regulated release of adiponectin from a cell.
Identifier: GO:0070165
Synonyms: up regulation of adiponectin secretion; up-regulation of adiponectin secretion; upregulation of adiponectin secretion
Parent terms: is a positive regulation of hormone secretion; is a positive regulation of protein secretion; is a positive regulation of multicellular organismal process; is a regulation of adiponectin secretion
Regulates: positively regulates adiponectin secretion
